chromosomal region
Caenorhabditis elegans, Gene Ontology annotations

Any subdivision of a chromosome along its length.

Identifier: GO:0098687
Synonyms: chromosome region
Parent terms: is a cellular anatomical structure; part of chromosome
Child terms with annotated genes: chromosome, centromeric region (82); chromosome, telomeric region (24); chromosome, centromeric core domain (3)
Aspect: cellular component
Evidence codes: IEA electronic annotation

Genes annotated directly (2):
- hrpa-1 (Heterogeneous nuclear ribonucleoprotein A1): located in, IEA
- hrpa-2 (RRM domain-containing protein): located in, IEA

Further genes annotated to more specific terms (105):
him-1, his-70, trt-1, dot-1.5, npp-15, kbp-3, san-1, dnc-1, kbp-4, hcp-2, bir-2, dot-1.3, mis-12, kbp-1, plk-3, zyg-9, hcp-6, knl-3, wdr-5.3, csc-1, pot-3, hpr-17, dnc-2, pptr-2, kbp-2,
cls-2, spdl-1, rif-1.2, bub-1, knl-1, cec-6, hpl-1, npp-23, D1053.2, klp-7, F20D6.9, rif-1.1, bir-1, knl-2, ceh-37, npp-10, mel-28, kbp-5, pot-1, czw-1, rpa-2, rpa-4, mrt-1, pot-2, lin-53,
wdr-5.2, his-74, bub-3, sys-1, air-2, ZC155.2, his-72, hcp-3, kin-20, scc-3, D1007.8, sir-2.1, scc-1, baf-1, kle-2, his-24, his-71, spat-1, tac-1, cec-3, F54A3.2, dscc-1, dhc-1, him-10, clk-2,
dpy-28, dot-1.2, plk-1, cls-1, his-69, dot-1.1, plk-2, cpar-1, hmg-5, pch-2, air-1, cec-1, nud-2, sgo-1, hcp-1, hcp-4, smc-4, mix-1, hat-1, smc-3, dot-1.4, ndc-80, cls-3, rod-1, zwl-1,
ebp-2, T04H1.5, rack-1, ska-1, lis-1
